# TG(20:0/18:3(9Z,12Z,15Z)/20:5(5Z,8Z,11Z,14Z,17Z))

Organism: Homo sapiens
Source: Harmonizome dataset HMDB Metabolites of Enzymes
Set type: metabolite
Association: protein-metabolite associations by manual literature curation
Measurement: association by literature curation

Genes (34):
MOGAT3, PNLIP, DGAT1, CES1, LIPG, CPT1A, PNLIPRP2, CETP, LPL, PNPLA3, APOA4, CPT2, MTTP, CEL, PNPLA4, PNLIPRP1, CPT1B, MOGAT1, LIPE, SLC27A1, P4HB, APOE, LIPC, MGLL, LIPF,
DGAT2, PLB1, LIPA, APOA1, APOA5, APOB, APOC3, MOGAT2, CD36

Link: http://www.hmdb.ca/metabolites/HMDB46097
